flippase activity
Mus musculus, Gene Ontology annotations

Catalysis of the movement of lipids from the exoplasmic to the cytosolic leaflet of a membrane, using energy from the hydrolysis of ATP.

Identifier: GO:0140327
Synonyms: flippase activity (exoplasmic to cytosolic leaflet)
Parent terms: is a ATPase-coupled intramembrane lipid carrier activity
Child terms with annotated genes: aminophospholipid flippase activity (7); glycerophospholipid flippase activity (14); N-retinylidene-phosphatidylethanolamine flippase activity (1); glycosylceramide flippase activity (2)
Aspect: molecular function
Evidence codes: IEA electronic annotation; ISO sequence orthology; ISS sequence or structural similarity

Genes annotated directly (1):
- Abca4 (ATP-binding cassette, sub-family A member 4): enables, ISS; IEA; ISO

Further genes annotated to more specific terms (15):
Atp10b Atp8a1 Atp8b1 Atp11a Atp10a Abca3 Abcb1b Atp11c Abcb1a Atp8b5 Atp8b2 Atp8a2 Cdc50a Mfsd2a Cdc50b
